Organism: Bos taurus
Source: Gene Ontology annotations
Aspect: molecular function
Evidence codes: IEA electronic annotation

Genes annotated directly (1):
- TAPBP (TAP binding protein): enables, IEA

GO term: TAP2 binding
Binding to the TAP2 subunit of TAP (transporter associated with antigen processing) protein.
Identifier: GO:0046979
Parent terms: is a TAP binding
